Organism: Homo sapiens
Source: Harmonizome dataset GO Biological Process Annotations 2023
Set type: biological process
Association: gene-biological process associations from curated gene annotations
Measurement: association by literature curation

Genes (50):
- H1-9P (H1.9 linker histone, pseudogene)
- S100A11 (S100 calcium binding protein A11)
- KMT2A (lysine methyltransferase 2A)
- ACVRL1 (activin A receptor like type 1)
- BLM (BLM RecQ like helicase)
- SUB1 (SUB1 regulator of transcription)
- MSH2 (mutS homolog 2)
- MCIDAS (multiciliate differentiation and DNA synthesis associated cell cycle protein)
- BMPR2 (bone morphogenetic protein receptor type 2)
- H1-0 (H1.0 linker histone)
- TERF2 (telomeric repeat binding factor 2)
- H1-2 (H1.2 linker histone, cluster member)
- ANKRD1 (ankyrin repeat domain 1)
- MSH6 (mutS homolog 6)
- GTPBP4 (GTP binding protein 4)
- ERCC4 (ERCC excision repair 4, endonuclease catalytic subunit)
- NIBAN2 (niban apoptosis regulator 2)
- RTEL1 (regulator of telomere elongation helicase 1)
- TERF1 (telomeric repeat binding factor 1)
- RAD17 (RAD17 checkpoint clamp loader component)
- ATR (ATR checkpoint kinase)
- H1-10 (H1.10 linker histone)
- SLFN11 (schlafen family member 11)
- CDC6 (cell division cycle 6)
- H1-4 (H1.4 linker histone, cluster member)
- WAPL (WAPL cohesin release factor)
- TSPYL2 (TSPY like 2)
- MSH3 (mutS homolog 3)
- GDF2 (growth differentiation factor 2)
- H1-8 (H1.8 linker histone)
- ENPP7 (ectonucleotide pyrophosphatase/phosphodiesterase 7)
- H1-5 (H1.5 linker histone, cluster member)
- PDS5A (PDS5 cohesin associated factor A)
- TERF2IP (TERF2 interacting protein)
- DACH1 (dachshund family transcription factor 1)
- GMNC (geminin coiled-coil domain containing)
- ADIPOQ (adiponectin, C1Q and collagen domain containing)
- H1-3 (H1.3 linker histone, cluster member)
- H1-6 (H1.6 linker histone, cluster member)
- GMNN (geminin DNA replication inhibitor)
- RPS3 (ribosomal protein S3)
- ZRANB3 (zinc finger RANBP2-type containing 3)
- CDKN1A (cyclin dependent kinase inhibitor 1A)
- H1-1 (H1.1 linker histone, cluster member)
- H1-7 (H1.7 linker histone)
- DFFA (DNA fragmentation factor subunit alpha)
- XRCC5 (X-ray repair cross complementing 5)
- ERCC1 (ERCC excision repair 1, endonuclease non-catalytic subunit)
- DNMT3L (DNA methyltransferase 3 like)
- DPPA3 (developmental pluripotency associated 3)

Gene set: negative regulation of DNA metabolic process
Any process that stops, prevents, or reduces the frequency, rate or extent of the chemical reactions and pathways involving DNA. (Gene Ontology, GO_0051053)
Link: http://amigo.geneontology.org/amigo/term/GO_0051053
